Organism: Homo sapiens
Source: Gene Ontology annotations
Aspect: biological process
Evidence codes: IDA direct assay; IEA electronic annotation; IMP mutant phenotype

Genes annotated directly (4):
- MIR210 (microRNA 210): involved in, IDA PMID:19782034
- CYBB (cytochrome b-245 beta chain): involved in, IEA
- PDK3 (pyruvate dehydrogenase kinase 3): involved in, IMP PMID:18718909
- PDK1 (pyruvate dehydrogenase kinase 1): involved in, IMP PMID:21763680

GO term: hypoxia-inducible factor-1alpha signaling pathway
The series of molecular signals mediated by hypoxia-inducible factor (HIF1) in response to lowered oxygen levels (hypoxia). Under hypoxic conditions, the oxygen-sensitive alpha-subunit of hypoxia-inducible factor (HIF)-1 dimerizes with a HIF1-beta subunit (also called ARNT or aryl-hydrocarbon-receptor nuclear translocator), translocates to the nucleus and activates transcription of genes whose products participate in responding to hypoxia.
Identifier: GO:0097411
Synonyms: HIF1alpha pathway; hypoxia-inducible factor signaling; hypoxia-inducible factor-1alpha signalling pathway
Parent terms: is a intracellular signal transduction; part of cellular response to hypoxia
